Influenza A virus (A/Queensland/7/70(H3N2)): curated Gene Ontology annotations
Source: UniProt-GOA
Evidence codes: IPI physical interaction; ISS sequence or structural similarity

protein binding (molecular function, GO:0005515)
- HA (Hemagglutinin): enables, IPI with UniProtKB:P0DMV8 PMID:24428437

host cell cytoplasm (cellular component, GO:0030430)
- PA (Protein PA-X): located in, ISS

host cell nucleus (cellular component, GO:0042025)
- PA: located in, ISS
